# cefaclor

Organism: Homo sapiens
Source: DSigDB
Evidence: text mining of abstracts

Genes named with it (1):
- KSR1 (kinase suppressor of ras 1): PMID 20086141, 22428319, 22647593, 22841116, 21569097, 22219586
